# Axon guidance

Organism: Homo sapiens
Source: Enrichr library BioPlanet 2019
Set type: genes taking part in a curated pathway
Resource: https://tripod.nih.gov/bioplanet/

Genes (325):
SOS2, EFNB3, RPS6KA6, EFNB1, ST8SIA4, SEMA6D, PPP3CA, LAMB1, CD24, SPTAN1, TRPC5, EPHA1, NFATC1, PRNP, SEMA6B, MYH14, CDK5, LRRC4C, TYROBP, SEMA3G, AP2A1, SCN1A, NTN1, COL9A1, SDCBP,
CD72, EGFR, NGEF, SCN2B, COL9A2, NTN3, ITGA2B, EPHA7, ABLIM3, NTNG1, SCN2A, DPYSL3, RHOC, EPHB6, RAC1, RPS6KA5, GSK3B, SRGAP1, ITGA9, CNTN1, CRMP1, CACNB4, ARHGEF12, COL1A2, FYN,
LAMA1, RANBP9, SPTBN5, SEMA4D, CLTA, RPS6KA2, NFASC, STIP1, TRPC4, SLIT2, DPYSL4, KRAS, SCN9A, CNTNAP1, RGMA, CHL1, KIF4A, ARHGAP39, RPS6KA3, PLXNA2, NRP2, NFATC2, ARHGAP35, UNC5A, ITGA5,
NFAT5, MAP2K1, ROBO1, ITGB1, GFRA4, NRTN, SEMA3F, DCX, RDX, CNTN2, TRIO, EPHA6, EFNB2, PPP3CC, PLXNA1, VAV2, DOCK1, SCN3B, COL4A5, DCC, ITGA1, YWHAB, CLASP1, SPTBN1, LAMC1,
PRKCQ, EFNA2, COL5A1, PTK2, EPHB3, EVL, HSP90AB1, CACNA1G, PTPRA, PITPNA, RRAS, COL1A1, LIMK1, SCN1B, SIAH1, TRPC7, UNC5C, SRGAP3, PLXNA3, SEMA4F, DLG3, ABL1, SRGAP2, HSP90AA1, MYH9,
PPP3R2, KCNQ2, GDNF, ITGAV, SEMA5A, NTN4, ROBO3, NCK1, CSNK2A2, ABL2, CAP2, EPHA5, GPC1, ANK2, CACNA1S, PAK4, CREB1, PLXNB1, COL6A5, EPHA2, EFNA5, CLASP2, CACNB2, PLXNA4, COL4A2,
COL4A1, COL3A1, WASL, SLIT3, SCN3A, MYO10, KCNQ3, NEO1, COL2A1, ABLIM1, COL6A3, SPTA1, MSN, AP2A2, RGS3, RPS6KA1, ST8SIA2, SEMA6A, TRPC1, AP2S1, TRPC3, DPYSL5, EFNA4, RHOD, CHP1,
CDC42, ARTN, UNC5B, COL4A3, GNAI3, PLXND1, NCAM1, EPHA8, FES, SEMA3E, PPP3R1, DNM1, SPTBN4, HJV, EPHA4, ROBO2, SEMA5B, GFRA1, COL4A4, PAK2, SH3GL2, SCN4A, DLG4, NRP1, PTPN11,
ARHGEF11, MYH10, NUMB, UNC5D, PPP3CB, CACNA1H, PLXNB2, PAK3, PIP5K1C, GRB2, SEMA4A, COL6A6, PTPRC, EFNA1, CDK5R1, SPTBN2, DPYSL2, ABLIM2, AGAP2, PAK6, ROCK1, CDK1, NFATC4, EFNA3, PLXNB3,
ENAH, SEMA4G, AGRN, MAPK3, PLXNC1, CNTN6, DLG1, HRAS, LIMK2, RAF1, MAP2K2, COL9A3, NRAS, CACNA1C, EZR, RGMB, SHTN1, CACNB3, RHOG, VASP, FGFR1, SEMA4C, CFL1, MYL12B, PAK1,
SEMA3D, PLCG1, EPHB4, RAC3, SLIT1, GFRA2, ALCAM, ITGA2, GNAI2, ITGB3, ROCK2, CSNK2B, CLTC, ANK1, CAP1, MET, PFN2, CACNB1, SEMA7A, COL5A2, TRPC6, COL6A1, L1CAM, SEMA4B, SEMA3A,
CXCR4, CHP2, NCAN, RPS6KA4, AP2M1, PAK5, TREM2, SOS1, EPHB1, SCN7A, PFN1, RND1, MAPK1, FARP2, SEMA3C, MYL9, SEMA3B, CACNA1D, CACNA1I, RHOB, COL6A2, SPTB, SEMA6C, NRCAM, NCK2,
MYL6, AP2B1, GNAI1, ANK3, KIF4B, CXCL12, SCN5A, SRC, EPHA3, DNM3, ERBB2, TLN1, SIAH2, CSNK2A1, RHOA, CACNA1F, MYH11, RAC2, NFATC3, DNM2, EPHB2, SCN8A, PSPN, RASA1, CFL2
